Organism: Homo sapiens
Source: Harmonizome dataset Reactome Pathways
Set type: pathway
Association: protein-pathway associations from curated pathways
Measurement: association by literature curation

Genes (33):
- NUP133 (nucleoporin 133)
- NUP35 (nucleoporin 35)
- NEK9 (NIMA related kinase 9)
- NUP50 (nucleoporin 50)
- NUP37 (nucleoporin 37)
- RAE1 (ribonucleic acid export 1)
- NUP210 (nucleoporin 210)
- NUP98 (nucleoporin 98 and 96 precursor)
- RANBP2 (RAN binding protein 2)
- NUP88 (nucleoporin 88)
- TPR (translocated promoter region, nuclear basket protein)
- CCNB2 (cyclin B2)
- POM121 (POM121 transmembrane nucleoporin)
- AAAS (aladin WD repeat nucleoporin)
- NUP205 (nucleoporin 205)
- NUP85 (nucleoporin 85)
- NUP62 (nucleoporin 62)
- NUP107 (nucleoporin 107)
- NUP93 (nucleoporin 93)
- NUP43 (nucleoporin 43)
- NUP58 (nucleoporin 58)
- CCNB1 (cyclin B1)
- CDK1 (cyclin dependent kinase 1)
- NUP155 (nucleoporin 155)
- NUP160 (nucleoporin 160)
- NUP153 (nucleoporin 153)
- NUP54 (nucleoporin 54)
- SEH1L (SEH1 like nucleoporin)
- NEK7 (NIMA related kinase 7)
- NUP188 (nucleoporin 188)
- NEK6 (NIMA related kinase 6)
- NUP42 (nucleoporin 42)
- NUP214 (nucleoporin 214)

Gene set: Nuclear Pore Complex (NPC) Disassembly
Link: http://www.reactome.org/PathwayBrowser/#/R-HSA-3301854
